Organism: Homo sapiens
Source: DisGeNET, curated associations
Class: Finding

Associated genes (5):
- ABAT (4-aminobutyrate aminotransferase): score 0.30; CTD; 1 papers
- CHRNB2 (cholinergic receptor nicotinic beta 2 subunit): score 0.30; CTD; 1 papers
- PMP22 (peripheral myelin protein 22): score 0.30; CTD; 1 papers
- ATXN7 (ataxin 7): score 0.30; CTD; 1 papers
- TTPA (alpha tocopherol transfer protein): score 0.30; CTD; 1 papers

Disease: Reflex, Biceps, Abnormal
UMLS: C0751474
